Disease: bone marrow failure syndrome
Species: Homo sapiens
Database: GenCC gene-disease validity submissions
Identifier: MONDO:0000159

Genes (5):
- LCP1 (lymphocyte cytosolic protein 1): moderate (autosomal dominant, PanelApp Australia) PMID:38710235
- NPM1 (nucleophosmin 1): limited (autosomal dominant, ClinGen) PMID:31570891
- PTPN13 (protein tyrosine phosphatase non-receptor type 13): moderate (autosomal recessive, PanelApp Australia) PMID:35643866
- ERCC6L2 (ERCC excision repair 6 like 2): definitive (autosomal recessive, ClinGen) PMID:24507776 PMID:27185855
- MDM4 (MDM4 regulator of p53): moderate (autosomal dominant, PanelApp Australia) PMID:32300648 PMID:33104793
